AT5G23280
Arabidopsis thaliana, AGRIS AtRegNet

Unconfirmed direct targets, PMID 23825216 (1):
- HAK5 (high affinity K+ transporter 5)
